mitochondrial complex V (ATP synthase) deficiency nuclear type 3
Drosophila melanogaster, Alliance of Genome Resources disease annotations

A mitochondrial complex V (ATP synthase) deficiency that has material basis in mutation in the ATP5E gene on chromosome 20q13.

Identifier: DOID:0060332
Synonyms: ATP5F1E-RELATED CONDITION; ATP6V0A4-RELATED CONDITION; DECREASED ACTIVITY OF MITOCHONDRIAL ATP SYNTHASE COMPLEX; MC5DN3; mitochondrial complex V (ATP synthase) deficiency, ATP5E type
Parent terms: is a mitochondrial complex V (ATP synthase) deficiency
Evidence codes: IEA electronic annotation

Associated genes (2):
- ATPsynepsilonL (ATP synthase, epsilon subunit-like): implicated via orthology, IEA based on ATP15 (Sce), ATP5F1E (Hsa)
- sun (stunted): implicated via orthology, IEA based on ATP15 (Sce), ATP5F1E (Hsa)
